Gene set: Salivary Gland Pleomorphic Adenoma
Species: Homo sapiens
Database: Enrichr library DisGeNET
Set type: genes associated with a disease
Resource: https://www.disgenet.org

Genes (36):
APEX1 AR BNIP3 BW57 CD24 CD44 CTLA4 DRAM1 ERBB2 FGF13 FGF2 FOLH1 FOXO1 HIF1A HLA-B HLA-C HLA-DRB2 HMGA2 IFNG IGFBP3 IL2 IL2RA ISG20 ITGAE KLK3
MDM2 NPEPPS PDGFA PLAG1 PROS1 PSAT1 SIRT1 TNF TNFRSF10A TWIST1 WIF1
